Organism: Homo sapiens
Source: Enrichr library ClinVar 2025
Set type: genes associated with a disease
Resource: https://www.ncbi.nlm.nih.gov/clinvar/

Genes (37):
- CCDC50 (coiled-coil domain containing 50)
- OSBPL2 (oxysterol binding protein like 2)
- DIAPH1 (diaphanous related formin 1)
- GJB6 (gap junction protein beta 6)
- LMX1A (LIM homeobox transcription factor 1 alpha)
- COCH (cochlin)
- TNNC1 (troponin C1, slow skeletal and cardiac type)
- TMC1 (transmembrane channel like 1)
- MYO1A (myosin IA)
- MYO7A (myosin VIIA)
- KITLG (KIT ligand)
- LOXHD1 (lipoxygenase homology PLAT domains 1)
- POU4F3 (POU class 4 homeobox 3)
- SIX1 (SIX homeobox 1)
- P2RX2 (purinergic receptor P2X 2)
- MCM7 (minichromosome maintenance complex component 7)
- GSDME (gasdermin E)
- EYA4 (EYA transcriptional coactivator and phosphatase 4)
- MYH9 (myosin heavy chain 9)
- CRYM (crystallin mu)
- DIABLO (diablo IAP-binding mitochondrial protein)
- TECTA (tectorin alpha)
- KCNQ4 (potassium voltage-gated channel subfamily Q member 4)
- COL11A2 (collagen type XI alpha 2 chain)
- WFS1 (wolframin ER transmembrane glycoprotein)
- RIPOR2 (RHO family interacting cell polarization regulator 2)
- CEACAM16 (CEA cell adhesion molecule 16, tectorial membrane component)
- SLC17A8 (solute carrier family 17 member 8)
- MYO6 (myosin VI)
- HOMER2 (homer scaffold protein 2)
- MYH14 (myosin heavy chain 14)
- TBC1D24 (TBC1 domain family member 24)
- GJB2 (gap junction protein beta 2)
- GJB3 (gap junction protein beta 3)
- ACTG1 (actin gamma 1)
- GRHL2 (grainyhead like transcription factor 2)
- REST (RE1 silencing transcription factor)

Gene list: AUTOSOMAL DOMINANT NONSYNDROMIC HEARING LOSS
